Disease: non-syndromic X-linked intellectual disability 30
Species: Rattus norvegicus
Database: Alliance of Genome Resources disease annotations
Description: A non-syndromic X-linked intellectual disability characterized by moderate to severe intellectual disability that has material basis in hemizygous mutation in the PAK3 gene on chromosome Xq23.
Identifier: DOID:0112051
Synonyms: INTELLECTUAL DISABILITY, X-LINKED 30; MRX30; MRX47; XLID30; X-linked intellectual developmental disorder 30; X-linked mental retardation 30
Parent terms: is a non-syndromic X-linked intellectual disability; is a X-linked recessive disease
Evidence codes: IEA electronic annotation

Associated genes (1):
- Pak3 (p21 (RAC1) activated kinase 3): implicated via orthology, IEA based on PAK3 (Hsa), Pak3 (Mmu)
